# fever generation (GO:0001660)

Organism: Mus musculus
Source: miEAA, GO Annotations indirect mature

microRNAs (4):
- mmu-miR-125b-5p
- mmu-miR-351-5p
- mmu-miR-670-5p
- mmu-miR-125a-5p
